Organism: Homo sapiens
Source: miEAA, GO Annotations indirect mature

microRNAs (2):
hsa-miR-144-3p, hsa-miR-26a-5p

microRNA set: titin-telethonin complex (GO:1990733)
